GOBP_NEGATIVE_REGULATION_OF_PROTEIN_LOCALIZATION
Homo sapiens, MSigDB 2026.2.Hs, GO biological process

negative regulation of protein localization

Exact source: GO:1903828

Members (199):
LRRC15, LEPROT, BMP8A, INHBB, TGFB1, MIR199A1, ABHD17B, IFT27, ALDH7A1, PPFIA1, MRAP2, NEDD4L, RNF4, C11orf65, WNK4, OTUD7B, CDK9, FAM76B, WNK1, MTNR1B, WNK3, BAG3, SNX33, PIM3, JAGN1,
ROCK2, RHOQ, MIR29B1, PIAS4, DAB2, NSFL1C, LATS1, APP, COPS9, IL12B, SNX12, PICALM, UBXN2B, CLTC, ARRB1, YWHAB, ILRUN, PPM1F, CTNNA1, MIR148A, SIAH3, SUFU, VPS35, RAB11FIP5, GNAZ,
GBP1, MFHAS1, CLDN18, CAV3, NFKBIA, IRS1, ABHD17A, SAPCD2, RHBDF1, LYPLAL1, RAB23, NUMB, MIR19B1, BTF3, UBE2J1, OS9, RHBDF2, NPFF, PSMD9, EPHA5, MIR146A, IL12A, HADH, KLF7, UBAC2,
TMEM59, SFN, ERLEC1, SRRM3, GSK3B, CD200, ANXA13, LATS2, YWHAZ, REST, DPH3, UCP2, MIR128-1, TMBIM1, INS, PDE1C, ACTN2, ADRA2A, ADRA2C, VCP, CHGA, RAB11FIP1, RSAD2, FZD9, TMEM98,
SNX3, POLR1A, AKT1, LGALS13, PRKACA, DNAJA1, CCN3, PARK7, AP2M1, KCNJ11, DRD3, TTBK2, MIR30C1, MIDN, SERGEF, COMMD1, RSC1A1, CDK2, GRK2, SIN3A, CABP1, FRMD4A, APOE, KCNB1, ERP29,
MACROH2A1, SYT4, LYPLA1, GNAO1, BCL2L1, MRAP, YOD1, UBE2G2, MAPT, CYP51A1, PRKN, LMAN1, SUMO1, PID1, PKDCC, APOD, RANGAP1, LZTFL1, NR1H3, CSK, UFM1, MIR93, SP100, TAX1BP3, AURKB,
ANKRD13A, CHP1, SPI1, ABHD17C, YWHAE, BAG4, MIR19A, JAK2, SIRT6, LNCPRESS1, IDH2, ABI3, GRIPAP1, MARK3, DRD4, GOPC, TRIM40, GDI2, CD36, SVIP, F2R, LRRK2, ABCC8, SIRT4, FERMT1,
ARF6, MDFIC, BARD1, HMGCR, NMU, OPRM1, RAB11FIP3, MTOR, ADTRP, DERL3, MEST, GPM6B, RIPOR2, NACA, MAP1A, LILRB4, FAM3D, DERL2, MIR766, DRD2, FOXO1, PPP2R5A, IL1B, PDE8B
